Organism: Gallus gallus
Source: Gene Ontology annotations
Aspect: molecular function
Evidence codes: IEA electronic annotation

Genes annotated directly (3):
- ADI1 (acireductone dioxygenase 1): enables, IEA
- CDO1 (cysteine dioxygenase type 1): enables, IEA
- NDRG1 (N-myc downstream regulated 1): enables, IEA

GO term: nickel cation binding
Binding to a nickel (Ni) cation.
Identifier: GO:0016151
Synonyms: Ni binding; nickel binding
Parent terms: is a transition metal ion binding
